# Swi5-Sfr1 complex

Organism: Mus musculus
Source: Gene Ontology annotations
Aspect: cellular component
Evidence codes: IBA biological aspect of ancestor; IDA direct assay; IEA electronic annotation; ISO sequence orthology

A conserved DNA recombinase mediator complex that contains two Swi5 monomers and one Sfr1 monomer in Schizosaccharomyces, or orthologs thereof (e.g. Sae3p and Mei5p in Saccharomyces).

Genes annotated directly (2):
- Swi5 (SWI5 recombination repair homolog (yeast)): part of, IDA PMID:20976249; IBA; IEA; ISO
- Sfr1 (SWI5 dependent recombination repair 1): part of, IDA PMID:20976249; IEA; IBA; ISO

Identifier: GO:0032798
Synonyms: Sae3-Mei5 complex
Parent terms: is a DNA recombinase mediator complex; is a nuclear protein-containing complex; part of nuclear chromosome; part of chromatin
